# HP_DEEP_CEREBRAL_WHITE_MATTER_HYPERINTENSITIES

Organism: Homo sapiens
Source: MSigDB 2026.2.Hs, Human Phenotype Ontology

Deep cerebral white matter hyperintensities. Areas of brighter than expected signal on magnetic resonance imaging emanating from locations distant from the ventricular system. [PMID:15576652]

Members (6):
- ARHGEF15 (Rho guanine nucleotide exchange factor 15)
- CTSA (cathepsin A)
- HTRA1 (HtrA serine peptidase 1)
- NOTCH3 (notch receptor 3)
- PTPMT1 (protein tyrosine phosphatase mitochondrial 1)
- ZFYVE26 (zinc finger FYVE-type containing 26)

Exact source: HP:0030892
